SP140L (SP140 like nuclear body protein)
Homo sapiens, ChEA3 tissue library, skin

Content: genes co-expressed with the factor in samples of this tissue

Co-expressed genes (300):
ABC8-43014700C16.1, RP1-196A12.1, RP11-629O1.4, NDUFB4P8, HELQ, CNNM1, FAM204BP, BRI3BPP1, NIFKP9, CTC-412M14.5, RPL5P4, AC074338.4, RP11-420K14.6, RP11-616K22.1, IL17C, AC007394.3, HMGB1P24, RP11-401L13.4, GFM1, ZNF322P1, CDK15, RP11-252I14.2, RP11-525G12.1, RP11-689J19.1, MED13P1,
GTF2IP23, MOCS2, SEC24D, MT1DP, SPATA1, RPP14, SYCP2, TAF1A, OR7E35P, YIPF5, RP11-248C1.4, FAM216A, TBC1D24, ZNF407, APOC1P1, ZNF34, SCUBE3, YWHAQP5, DEMA1, TIMM23B, IZUMO2, TFF2, ERGIC2, CEACAM22P, AC111200.2,
PLA2G2C, AC110926.4, AGAP4, LINC01556, ATP1A4, VENTXP4, RP11-229P13.2, RP11-756A22.7, NSUN4, RP11-369K16.1, SRARP, RP11-566K19.12, FAM153CP, TMEM145, RP11-357G3.1, RP11-586D19.1, SLC13A5, AL353898.1, CDH18, PHAX, RPL36AP13, SVOP, TEX21P, MTCO1P25, LYRM4,
STMND1, TTC21A, TCF23, RP11-124D2.7, CHURC1-FNTB, FLJ42102, DNAJC5B, RP11-77H9.1, FRMPD3, PROSER3, RPS6P20, ABHD1, ZNF169, LINC03042, CFAP97D1, AL365202.1, TMEM138, WDR97, CTB-167G5.6, PCID2, ARHGDIG, AC016712.1, RDH5, PRSS40A, POLN,
ADGRD2, HMGB1P39, HSCB, AL049794.1, DIRAS2, NR1I3, ODCP, TERB1, IL12RB1, BNIP3P28, MTND4P30, SIGLEC11, RP11-624J6.2, SLC26A8, CASP16P, SULT2A1, TBXA2R, OTUD6A, PNLIPP1, IGHVII-30-43, AC129778.2, SLC36A2, SPACA6, CYP1A2, ASB18,
PMS2P4, RTBDN, IZUMO1, PRAM1, F2RL3, CTD-2547L16.3, ACTG1P9, SPIB, GAPDHP72, RHBG, RP11-404P21.9, GYG2P1, TMEM105, RP1-37M3.8, NMUR1, PDCD6IPP2, SLAMF6, NPAP1, ACOXL, KCTD19, DACT3, AP006285.1, AP006285.2, VWCE, MEFV,
A1BG, MSANTD1, LILRB1, RP5-1198O20.5, C3orf62, MKRN9P, NYAP2, RP11-270M14.1, RP11-346I3.2, BEND2, VSTM1, RP11-597G23.1, AAMDC, AMD1P4, ONECUT3, SEPTIN7P5, TERF2, NPHS1, IYD, TBC1D30, RSPH10B2, RP11-333E13.4, KCNK3, SLC51A, AC073551.1,
DRC8, RP11-681H10.1, C1orf167, TMEM266, CYP17A1, RP11-58E21.1, PLEKHD1, FER1L4, TPTE2P2, RP11-809N15.3, GRM6, RPL29P25, LLPH, PABIR3, DHODH, BSND, CTD-2521M24.4, HECW1, FRRS1L, DOCK8-AS1, MILR1, NMNAT1, TBC1D27P, CMB9-22P13.1, RP3-499B10.3,
LRRC36, FTLP6, MRPS17P1, SCIMP, PSPN, FBXW10, CLEC4C, DAND5, BCL2L15, ATP6V0D2, LAMTOR5P1, NLRP12, TMEM106A, ORAI2, LY9, UACA, RP11-44D5.1, VENTX, CTB-159G17.4, AGBL4, ARL11, CATIP, GP2, PNLIPRP1, DMBT1L1,
ABCB9, OR7E24, POFUT4, AL354828.2, LILRA2, RP11-339B9.1, ZNF385C, AC019109.1, CCDC142, KCNC2, HCAR1, FFAR4, FCRL2, ANXA13, METTL6, ARHGAP18, FGD5P1, RP11-515E23.1, CTB-159G17.3, CTC-539A10.7, GTF2IP11, RP11-347C12.3, RP11-34P1.1, ELOCP33, CCDC27,
ADRA1A, TASL, SLC36A3, KCNG4, RP11-23E10.4, SIDT1, RP11-2I17.1, NPFFR1, IL40, MTCO3P21, IARS2P1, RP11-52B19.10, ZNF283, IL12B, CDHR4, RASGRP3, RP11-474D14.2, OVCH1, HTR3B, RP13-580B18.1, CTB-50L17.14, SIM2, CFAP74, AC005176.2, RHEX,
AL645728.1, NOS2P3, BHMT2, BNIP3P37, SLC30A2, CLPS, FAM227A, TAF1L, IGIP, NIBAN3, NPHP1, MYCBPAP, HVCN1, MEI1, RP11-1348G14.1, FBXO43, IFT22, RP11-310N16.1, CLCN3P1, AC074019.2, NCMAP, ZNF969P, SWSAP1, ANKRD62, TMEM130
